glioblastoma
Homo sapiens, Harmonizome dataset GeneRIF Biological Term Annotations

The most malignant astrocytic tumor (WHO grade IV). It is composed of poorly differentiated neoplastic astrocytes and it is characterized by the presence of cellular polymorphism, nuclear atypia, brisk mitotic activity, vascular thrombosis, microvascular proliferation and necrosis. It typically affects adults and is preferentially located in the cerebral hemispheres. It may develop from diffuse astrocytoma WHO grade II or anaplastic astrocytoma (secondary glioblastoma), but more frequently, it manifests after a short clinical history de novo, without evidence of a less malignant precursor lesion (primary glioblastoma). Two histologic variants are recognized: giant cell glioblastoma and gliosarcoma. (WHO). Glial cell derived tumors arising from the optic nerve, usually presenting in childhood. Roughly 50% are associated with NEUROFIBROMATOSIS 1. Clinical manifestations include decreased visual acuity; EXOPHTHALMOS; NYSTAGMUS, PATHOLOGIC; STRABISMUS; pallor or swelling of the optic disc; and INTRACRANIAL HYPERTENSION. The tumor may extend into the optic chiasm and hypothalamus (MeSH).|A malignant form of astrocytoma histologically characterized by pleomorphism of cells, nuclear atypia, microhemorrhage, and necrosis. They may arise in any region of the central nervous system, with a predilection for the cerebral hemispheres, basal ganglia, and commissural pathways. Clinical presentation most frequently occurs in the fifth or sixth decade of life with focal neurologic signs or seizures (MeSH).|A malignant form of astrocytoma histologically characterized by pleomorphism of cells, nuclear atypia, microhemorrhage, and necrosis. They may arise in any region of the central nervous system, with a predilection for the cerebral hemispheres, basal ganglia, and commissural pathways. Clinical presentation most frequently occurs in the fifth or sixth decade of life with focal neurologic signs or seizures. (Experimental Factor Ontology, EFO_0000519)

Set type: biological term
Association: gene-biological term associations from literature-supported statements describing functions of genes
Measurement: association by literature curation

Genes (673):
ABCB1, ABCC1, ABCC3, ABCC5, ABCG2, ACKR3, ACLY, ADAM10, ADAM17, ADAMTS4, ADAMTS5, ADARB1, ADGRB1, ADGRE2, ADGRE5, ADIPOQ, ADM, AGAP2, AGRN, AHSG, AIM2, AJAP1, AKT1, ALCAM, ALDH1A1,
ALK, ALKBH2, ALOX5, ANGPT1, ANXA7, APAF1, APEX1, API5, APOD, APOE, APP, APPL2, AQP1, AQP4, AQP8, AQP9, AREG, ARF4, ARHGEF26, ARHGEF7, ASPM, ATAD3A, ATF5, ATM, AURKA,
AURKB, AXIN1, BAG3, BAX, BBC3, BCAN, BCAT1, BCL2, BCL2L1, BCL2L11, BCL2L12, BCL2L2, BCL6, BECN1, BIRC5, BIRC7, BLVRA, BMI1, BMX, BNIP3, BRAF, BSG, BTBD2, BTRC, BUB1,
BUB1B, CA9, CACNA2D3, CADM1, CAPN2, CASP3, CASP8, CASP9, CAV1, CBL, CCDC26, CCDC88A, CCL2, CCL3, CCN1, CCN2, CCN3, CCND1, CCND2, CCR2, CD14, CD24, CD274, CD34, CD36,
CD44, CD70, CDH11, CDH19, CDH5, CDK20, CDK3, CDK4, CDK5, CDK6, CDKN1A, CDKN1B, CDKN1C, CDKN2A, CDKN2B, CDKN2C, CEBPB, CFL1, CHEK1, CHEK2, CHI3L1, CHRM2, CILK1, CITED4, CLDN1,
CNDP1, CNR2, COL4A2, CORO1A, CPT1A, CPT1C, CREB1, CRK, CRMP1, CRYAA, CRYAB, CSF1, CSF2, CSNK2A1, CSPG4, CST3, CSTB, CTSB, CTSL, CTSS, CTTN, CXCL11, CXCL12, CXCL8, CXCR2,
CXCR3, CXCR4, CYP27B1, D2HGDH, DAG1, DAOA, DDB2, DDIT3, DDX56, DEFB126, DGKA, DHPS, DKK1, DKK3, DLL4, DLX2, DNM1L, DNMT1, DNMT3B, DOCK1, DOCK7, DOHH, DPP3, DPP4, DRD2,
ECHS1, ECT2, EDN1, EFEMP1, EFNB3, EGF, EGFR, EGR1, EIF3B, EIF3E, EIF5A, EIF5A2, ELAVL1, ELK1, EMP3, ENO1, ENO2, ENPP1, EP300, EPAS1, EPHA2, EPHA3, EPHA4, EPHA7, EPHB2,
EPHB4, EPS8, ERBB2, ERCC1, EZH2, EZR, F2, F2RL1, F3, FABP7, FAP, FAS, FASN, FGFR1, FGFR3, FHIT, FHL2, FLT1, FLT3LG, FN1, FOLH1, FOXM1, FOXO1, FOXO3, FOXP3,
FPR1, FRAT1, FST, FTL, FYN, GAB1, GABRA1, GALNT13, GAPDH, GATA4, GATA6, GDF15, GFAP, GJA1, GLI1, GLS2, GLUD1, GLUL, GNAS, GNB3, GOLPH3, GPR26, GPX1, GREM1, GRIA1,
GRK3, GSK3B, GSTP1, GSTT1, HDGF, HES1, HES3, HEY1, HGF, HIF1A, HIF1AN, HK2, HLA-A, HLA-DPB1, HLA-E, HLA-G, HMGA1, HMGA2, HMGB1, HMGB2, HNRNPC, HOTAIR, HOXA10, HOXA11, HOXA9,
HOXB7, HPSE, HRAS, HSP90AA1, HSP90AA2P, HSPB8, ID1, ID2, ID4, IDH1, IDH2, IDO1, IFNG, IFT57, IGF1, IGF1R, IGF2BP2, IGFBP2, IGFBP3, IGFBP4, IGFBP7, IL10, IL13, IL13RA2, IL17A,
IL1B, IL24, IL4R, IL6, ING1, ING4, INHBA, ITGA3, ITGA6, ITGA7, ITGAV, ITGB1, ITGB8, ITPR3, ITSN1, JAG1, JAK2, JUN, KCNH1, KCNK9, KCNN4, KDR, KHDRBS1, KIR2DS2, KIT,
KITLG, KLF4, KLF6, KLF9, KLRK1, KMT2A, KRAS, L2HGDH, LAMA3, LAMC1, LDHA, LEF1, LGALS1, LGALS3, LGR5, LIG4, LIMK1, LIN28A, LLGL1, LNX1, LRP1, LRP6, LRRC4, LRRFIP1, LY96,
LYN, MAF1, MAK, MAPK1, MAPK3, MAPK8, MCL1, MCM7, MDM2, MDM4, MELK, MERTK, MET, MGMT, MGP, MIF, MIR101-1, MIR101-2, MIR106A, MIR10A, MIR10B, MIR122, MIR124-1, MIR125B1, MIR125B2,
MIR127, MIR128-1, MIR137, MIR143, MIR145, MIR146B, MIR152, MIR155, MIR17, MIR17HG, MIR181C, MIR181D, MIR182, MIR18A, MIR195, MIR196A1, MIR196A2, MIR197, MIR20A, MIR21, MIR214, MIR218-1, MIR218-2, MIR219A1, MIR221,
MIR222, MIR223, MIR224, MIR25, MIR26A1, MIR27A, MIR296, MIR297, MIR29C, MIR31, MIR32, MIR320A, MIR326, MIR328, MIR330, MIR34A, MIR451A, MIR495, MIR503, MIR504, MIR519D, MIR574, MIR663A, MIR7-1, MIR7-2,
MIR7-3, MIR9-1, MIR9-2, MIR9-3, MIR99A, MIRLET7A1, MKI67, MLH1, MMP14, MMP16, MMP2, MMP9, MOB4, MSH2, MSH6, MSI1, MST1, MTDH, MTHFR, MTOR, MTR, MVP, MYC, MYT1L, NAIP,
NANOG, NANOGP8, NCOR1, NDRG1, NDRG2, NEDD9, NEO1, NES, NEWENTRY, NF1, NFATC2, NFE2L2, NFKB1, NFKBIA, NGB, NNAT, NOP53, NOTCH1, NOTCH4, NOX4, NPM1, NPTX2, NRP1, NT5E, NTN1,
NTN4, NUMA1, OLIG2, ORAI1, PARP1, PAX6, PCDH10, PDCD4, PDGFRA, PDGFRB, PDK1, PDPN, PDS5A, PEA15, PHF20, PHF3, PHLDB1, PHLPP1, PI3, PIAS3, PIBF1, PIK3CA, PIK3CD, PIK3CG, PIK3R1,
PIN1, PKD2, PKM, PLAU, PLAUR, PLD2, PLK1, PLK5, PML, PODXL, POLR1B, POLR3K, POU5F1, PPARG, PPIA, PPIB, PPP1R13L, PRDX4, PRKAA1, PRKAA2, PRKCA, PRKCD, PRKCH, PRKCI, PRKCZ,
PRKD2, PRKDC, PROM1, PSMD2, PTBP1, PTEN, PTGS2, PTK2, PTK2B, PTN, PTPA, PTPN1, PTPN11, PTPRD, PTPRM, PTPRZ1, PTX3, PYCARD, PYGO2, RAD18, RAD51B, RAF1, RAP1A, RB1, RB1CC1,
RBFOX1, RBM14, RECK, RECQL4, REST, RET, RHOA, RHOB, RICTOR, RINT1, RIOK1, RIOK2, RMDN3, ROCK1, RPS6KB1, RPTOR, RTEL1, S100A9, S1PR1, SAMSN1, SAT1, SCG5, SEMA3A, SERPINE1, SERPINI1,
SESN2, SH3GL2, SHH, SIK1, SIRT2, SKAP2, SLC38A3, SLC7A7, SMARCB1, SMC1A, SNAI1, SOCS1, SOCS3, SOD2, SOS1, SOX2, SOX4, SP1, SPHK1, SPP1, SRC, SSBP2, SSTR2, STAT1, STAT3,
STAT5A, STAT5B, STAT6, STC2, STIM1, STK11, SYNM, TACC1, TACC3, TAPBP, TAX1BP3, TCF7L2, TCTN1, TERT, TFPI2, TGFB1, TGFB2, TGFBR1, TIMP1, TKTL1, TLR3, TLR4, TLR9, TMSB4X, TNC,
TNFRSF10A, TNFRSF10B, TNFRSF10C, TNFRSF12A, TNFRSF19, TNFSF10, TNFSF12, TNFSF13, TOP1, TOP2A, TP53, TRAF2, TRIO, TRPC5, TRPC6, TRPV1, TSPO, TWIST1, TXNRD1, TYMS, ULK2, USP10, USP15, USP2, USP5,
VAV3, VCAN, VCP, VEGFA, VIM, WASF2, WEE1, WIF1, WNT3A, WT1, WWOX, XIST, XPC, XRCC1, XRCC6, YAP1, YBX1, YEATS4, YES1, YWHAB, YWHAZ, ZEB1, ZFP57
